maturation of 5S rRNA
Mus musculus, Gene Ontology annotations

Any process involved in the maturation of a precursor 5S ribosomal RNA (rRNA) molecule into a mature 5S rRNA molecule.

Identifier: GO:0000481
Parent terms: is a rRNA processing
Aspect: biological process
Evidence codes: IBA biological aspect of ancestor

Genes annotated directly (1):
- Sart1 (squamous cell carcinoma antigen recognized by T cells 1): involved in, IBA
